Organism: Xenopus tropicalis
Source: Gene Ontology annotations
Aspect: molecular function
Evidence codes: IBA biological aspect of ancestor

Genes annotated directly: enables, IBA (11):
abo, abo.2, abo.4, LOC100488200, LOC100491571, LOC100491742, LOC100491908, LOC100492744, LOC100492907, LOC101734865, LOC116406760

GO term: glycoprotein-fucosylgalactoside alpha-N-acetylgalactosaminyltransferase activity
Catalysis of the reaction: UDP-N-acetyl-D-galactosamine + glycoprotein-alpha-L-fucosyl-(1,2)-D-galactose = UDP + glycoprotein-N-acetyl-alpha-D-galactosaminyl-(1,3)-(alpha-L-fucosyl-(1,2))-D-galactose.
Identifier: GO:0004380
Parent terms: is a acetylgalactosaminyltransferase activity; is a catalytic activity, acting on a glycoprotein
